Organism: Homo sapiens
Source: DoRothEA, low-confidence levels D and E
Confidence scale: A (highest, curated) to E (lowest, predicted from motifs or co-expression)

Confidence E, positive mode of regulation (154):
ABCF3 ABT1 ACSF3 ACTMAP ACTR1B AFG2B AP5Z1 ARPC1A ASB6 ATP13A1 BET1L BLOC1S4 BRD1 BRD2 BRPF1 BSDC1 C11orf98 C19orf25 C6orf136 CACTIN CCAR2 CCDC137 CCDC142 CCDC97 CEP89
CHERP CLK2 CNOT11 COG8 COX19 DDA1 DDX51 DHX30 DNAJA3 DPF2 DUSP28 E4F1 EDC4 ELK1 FANCF FASTK FASTKD4 FBXL12 FBXO46 GATD1 GDPGP1 GIGYF1 GPN2 HARS2 KANSL2
LEMD2 LONP1 LTO1 LYPLA2 MAEA MAP3K11 MAPKAPK5 MED18 MED9 MEN1 MGAT2 MIEF1 MOCS3 MOGS MTG2 MTHFSD NAIF1 NCBP2AS2 NCOA5 NELFA OXLD1 PARS2 PELP1 PGBD4 PIGO
PMPCA POLDIP3 POLR2D POMGNT1 PRKAB1 PRR3 PSMG4 PYCR2 RAVER1 REPIN1 RPP14 RPP38 RPUSD2 RTKN RUSF1 SART3 SCAF1 SH3BP5L SIRT7 SLC25A38 SLC35H1 SLC7A6OS SPATA2 STK25 SURF6
TAOK2 TARS2 TBP TEPSIN THAP7 TIGD5 TIGD6 TIMM29 TNK1 TNPO2 TOE1 TRAPPC4 TRIM11 TTC13 TTC38 TUT1 UPF1 URGCP USP20 VMA12 VPS25 WDR24 WDR33 WIZ WRAP73
YDJC ZBTB3 ZC3H10 ZCCHC3 ZFP3 ZFP41 ZNF101 ZNF142 ZNF212 ZNF263 ZNF282 ZNF284 ZNF3 ZNF317 ZNF319 ZNF408 ZNF517 ZNF526 ZNF574 ZNF646 ZNF672 ZNF687 ZNF696 ZNF71 ZNF746
ZNF747 ZNF766 ZNF768 ZNF830

Transcription factor: ZNF764 (zinc finger protein 764)
